GeneRIF Biological Term Annotations
Organism: Homo sapiens
Source: Harmonizome
Statements describing functions of genes distilled from biomedical publications

ADRA2A, ADRA2B, BHLHA15, RAB26, RAB3D (rab26; RAB26, member RAS oncogene family. Members of the RAB protein family, including RAB26, are important regulators of vesicular fusion and trafficking. The RAB family of small G proteins regulates intercellular vesicle trafficking, including exocytosis, endocytosis, and recycling (summary by Seki et al., 2000 [PubMed 11043516]).[supplied by OMIM, Nov 2010] (NCBI Entrez Gene Database, 25837))
PCDH11X, PCDH11Y (xq213yp112)
HSD3B1, NEDD8 (multienzyme)
PTPMT1, STYXL1 (ptpmt1; protein tyrosine phosphatase, mitochondrial 1.  (NCBI Entrez Gene Database, 114971))
ATP6V0A4, GATA3, PTEN (mb231)
ALK, NPM1 (phosphatidylkinase)
APOE, CDC42, FGB, LRP1B, RHOA (lrp1b; low density lipoprotein receptor-related protein 1B. LRP1B belongs to the low density lipoprotein (LDL) receptor gene family. These receptors play a wide variety of roles in normal cell function and development due to their interactions with multiple ligands (Liu et al., 2001 [PubMed 11384978]).[supplied by OMIM, Mar 2008] (NCBI Entrez Gene Database, 53353))
DNAJB12, DNAJB14 (dnajb14; DnaJ (Hsp40) homolog, subfamily B, member 14.  (NCBI Entrez Gene Database, 79982))
E2F3, HIF1A, MYC (a2058)
CD40LG, F2, GCG, LCK (bite)
INHA, INHBA, INHBB, TGFBR3 (inhibins)
NBN, XRCC3 (xrcc3316ag)
IL10, IL6, NPPB, TNF (adhf)
LRRK2, PRKN, PINK1, SCN8A (subthalamic)
HOXD11, HOXD12 (d1112)
CGB3, IGF1, INHA, INHBA (inhibina)
ADAM22, LGI4 (lgi4; leucine-rich repeat LGI family, member 4.  (NCBI Entrez Gene Database, 163175))
ETV1, KCTD10, PCNA, SP1, TFAP2A (kctd10; potassium channel tetramerization domain containing 10.  (NCBI Entrez Gene Database, 83892))
ACTG2, GATA4, GATA6, NKX2-5, NKX3-1 (nkx)
CAMK2G, SCN5A (didii)
JAK2, SOCS3 (h538qk539l)
GMPR, GMPR2 (gmpr; guanosine monophosphate reductase. This gene encodes an enzyme that catalyzes the irreversible and NADPH-dependent reductive deamination of GMP to IMP. The protein also functions in the re-utilization of free intracellular bases and purine nucleosides.[provided by RefSeq, Oct 2009] (NCBI Entrez Gene Database, 2766))
CHRNA3, CHRNA4, CHRNA5, CHRNB4 (chrnb4; cholinergic receptor, nicotinic, beta 4 (neuronal).  (NCBI Entrez Gene Database, 1143))
BMAL2, CLOCK, PER2 (bmal2)
APOB, GLT8D2 (glt8d2; glycosyltransferase 8 domain containing 2.  (NCBI Entrez Gene Database, 83468))
CCL11, IL5 (strongyloidiasis; A parasitic helminthiasis infectious disease that involves infection of the intestine, lungs, skin and central nervous system with nematode Strongyloides stercoralis. (Human Disease Ontology, DOID_10955))
F2, PROS1, TFPI (tfpiprotein)
MAPK1, MAPK3 (tffpeptidestimulated)
ATF2, CASR, MAPK14, ZNF521 (im9)
PDHA1, PDHA2 (pdha2; pyruvate dehydrogenase (lipoamide) alpha 2.  (NCBI Entrez Gene Database, 5161))
